Disease: Trematode Infections
Species: Homo sapiens
Database: DisGeNET, all sources
UMLS: C0040820
Class: Disease or Syndrome

Score below 0.1, mostly text-mined (12):
IL17A MLH1 MSH2 MT-CO1 PAM POLA1 TLR4 SLC7A5 LRIT1 IL22 SHCBP1 MIRLET7I
